Phenotype: cell development variant
Species: Caenorhabditis elegans
Database: WormBase phenotype annotations
Description: Any variation in the progression of a cell from when it is first formed to when it becomes a mature structure when compared to control animals.
Identifier: WBPhenotype:0000529
Parent terms: is a development phenotype
Child terms with annotated genes: lineage variant (183); cell polarity variant (46); cell fusion variant (82); cell proliferation variant (113); cell fate specification variant (628); cell differentiation variant (74); cell migration variant (391); intestinal cell development variant (62); gametogenesis variant (1319); epithelial cell development variant (3); gland cell development variant (1); muscle cell development variant (29); neuron development variant (725); uterine vulval cell development variant (2); ectopic cell (19)
Further genes annotated only to more specific terms: 2396

Genes whose perturbation gives this phenotype (50):
- F41C3.2 (MFS domain-containing protein): (RNAi) WBPaper00045833
- athp-1 (PHD-type domain-containing protein): (RNAi) WBPaper00045833
- rsef-1 (Ras and EF-hand domain-containing protein homolog): (RNAi) WBPaper00045833
- unc-73 (CRAL-TRIO domain-containing protein;DH domain-containing protein;Rho guanine nucleotide exchange factor 26;Triple functional domain protein): (RNAi) WBPaper00045833
- rho-1 (Ras-like GTP-binding protein rhoA): (RNAi) WBPaper00045833
- rab-6.2 (Ras-related protein rab-6.2): (RNAi) WBPaper00045833
- unc-64 (Syntaxin-1A homolog): (RNAi) WBPaper00045833
- mir-67 (pre-microRNA mir-67): (RNAi) WBPaper00045833
- rab-1 (RAB family): (RNAi) WBPaper00045833
- F55C7.2 (uncharacterized protein): (RNAi) WBPaper00045833
- EGAP1.5 (Ovule protein): (RNAi) WBPaper00045833
- rab-5 (small monomeric GTPase): (RNAi) WBPaper00045833
- osm-9 (Ion transport domain-containing protein): (RNAi) WBPaper00045833
- rab-11.1 (Ras-related protein rab-11.1): (RNAi) WBPaper00045833
- ZK177.14: (allele) WBPaper00037616
- F10C2.3 (Sulfatase domain-containing protein): (RNAi) WBPaper00045833
- unc-94 (Tropomodulin): (RNAi) WBPaper00045833
- rab-10 (Ras-related protein Rab-10): (RNAi) WBPaper00045833
- mab-5 (Homeobox protein mab-5): (allele) WBPaper00000913
- rab-8 (Ras-related protein Rab-8A): (RNAi) WBPaper00045833
- sem-5 (Sex muscle abnormal protein 5): (RNAi) WBPaper00045833
- aff-1 (Cell fusion protein aff-1): (RNAi) WBPaper00045833
- gsp-1 (Serine/threonine-protein phosphatase PP1-alpha): (RNAi) WBPaper00045833
- spt-5 (Transcription elongation factor SPT5): (RNAi) WBPaper00045833
- mel-32 (Serine hydroxymethyltransferase): (RNAi) WBPaper00055519
- egl-43 (Zinc finger protein egl-43): (RNAi) WBPaper00045833
- fos-1 (Transcription factor fos-1): (RNAi) WBPaper00045833
- lin-32 (Protein lin-32): (allele) WB:WBVar00266638
- unc-13 (Phorbol ester/diacylglycerol-binding protein unc-13;Protein kinase C): (RNAi) WBPaper00045833
- cdh-3 (Cadherin-3): (RNAi) WBPaper00045833
- nck-1 (NCK (Non-Catalytic region of tyrosine Kinase) adaptor protein family): (allele) WBPaper00038275
- dog-1 (Helicase ATP-binding domain-containing protein): (RNAi) WBPaper00045833
- nex-1 (Annexin): (RNAi) WBPaper00045833
- fzy-1 (WD repeat-containing protein fzy-1): (allele) WBPaper00037616
- ctsa-1.1 (Serine carboxypeptidase ctsa-1.1): (RNAi) WBPaper00045833
- him-4 (EGF-like domain-containing protein;Ig-like domain-containing protein): (RNAi) WBPaper00045833
- lin-3 (EGF-like domain-containing protein;Protein lin-3): (RNAi) WBPaper00045833
- pkc-1 (Protein kinase C;Protein kinase C-like 1B): (RNAi) WBPaper00045833
- rab-7 (Ras-related protein Rab-7a): (RNAi) WBPaper00045833
- W03C9.5 (PTK2): (RNAi) WBPaper00045833
- zmp-1 (Matrix metalloproteinase-A): (RNAi) WBPaper00045833
- F55C7.9 (ncRNA): (RNAi) WBPaper00045833
- R08F11.1 (Glycosyl-hydrolase family 116 catalytic region domain-containing protein;Non-lysosomal glucosylceramidase): (RNAi) WBPaper00045833
- egl-15 (Myoblast growth factor receptor egl-15;receptor protein-tyrosine kinase): (RNAi) WBPaper00045833
- ser-2 (G-protein coupled receptors family 1 profile domain-containing protein;Tyramine receptor Ser-2): (RNAi) WBPaper00045833
- rab-6.1 (Ras-related protein rab-6.1): (RNAi) WBPaper00045833
- unc-71 (Disintegrin and metalloproteinase domain-containing protein unc-71): (RNAi) WBPaper00045833
- unc-108 (Ras-related protein Rab-2): (RNAi) WBPaper00045833
- mig-10 (Abnormal cell migration protein 10): (RNAi) WBPaper00045833
- unc-53 (Adapter protein unc-53;Calponin-homology (CH) domain-containing protein): (RNAi) WBPaper00045833
